# enzyme activator activity

Organism: Xenopus tropicalis
Source: Gene Ontology annotations
Aspect: molecular function
Further genes annotated only to more specific terms: 309
Evidence codes: IBA biological aspect of ancestor; IEA electronic annotation; ISS sequence or structural similarity

A molecular function regulator that increases a catalytic activity.

Genes annotated directly (3):
- arl1 (ARF like GTPase 1): enables, ISS
- clps (colipase): enables, IEA; IBA
- ramac (RNA guanine-7 methyltransferase activating subunit): enables, ISS; IBA

Genes annotated directly: enables, IEA (14):
- LOC116409696 (ganglioside GM2 activator-like)
- LOC108644461 (ganglioside GM2 activator)
- cd59 (CD59 molecule (CD59 blood group))
- mgst2 (microsomal glutathione S-transferase 2)
- gm2a (GM2 ganglioside activator)
- bcas3 (breast carcinoma amplified sequence 3)
- alox5ap (arachidonate 5-lipoxygenase activating protein)
- chn2 (chimerin 2)
- LOC100127860 (uncharacterized LOC100127860)
- apoc2 (apolipoprotein C-II)
- ltc4s (leukotriene C4 synthase, gene 1)
- dcp1a (decapping mRNA 1A)
- dcp1b (decapping mRNA 1B)
- ltc4s.2 (leukotriene C4 synthase, gene 2)

Genes annotated directly: enables, IBA (5):
acbd6, casp3.2, ssbp1, wrnip1, XB5812047

Identifier: GO:0008047
Parent terms: is a enzyme regulator activity; is a molecular function activator activity
Child terms with annotated genes: GTPase activator activity (193); acetyltransferase activator activity (3); cyclase activator activity (10); superoxide-generating NADPH oxidase activator activity (9); peptidase activator activity (19); kinase activator activity (52); phosphatase activator activity (9); DNA polymerase processivity factor activity (2); ornithine decarboxylase activator activity (1); phosphatidylcholine-sterol O-acyltransferase activator activity (4); lipase activator activity (3); ubiquitin-protein transferase activator activity (3); recombinase activator activity (1); tRNA methyltransferase activator activity (1); nuclease activator activity (1)
